Organism: Rattus norvegicus
Source: Gene Ontology annotations
Aspect: biological process
Evidence codes: IEA electronic annotation; ISO sequence orthology

Genes annotated directly (6):
- Bcl10 (BCL10, immune signaling adaptor): acts upstream of or within, ISO
- Cd300a (Cd300a molecule): involved in, ISO
- Lck (LCK proto-oncogene, Src family tyrosine kinase): acts upstream of or within, ISO
- Malt1 (MALT1 paracaspase): acts upstream of or within, ISO
- Ptprc (protein tyrosine phosphatase, receptor type, C): involved in, ISO
- Rc3h1 (ring finger and CCCH-type domains 1): involved in, IEA; ISO

Further genes annotated to more specific terms (57):
Btn2a2 Sh2d1a Sla2 Gbp1 Cbl Thy1 Ptpn22 Lilrb4 Dusp22 Prnp Cd274 Cd86 Elf1 Itpripl1 Prkd2 Nectin2 Cd160 Fgl1 Ceacam1 Card11 Ikbkg Ezr Trat1 Btnl2 Pawr
Btrc Pdcd1lg2 Csk Cblb Cd80 Lipa Cd226 Ptpn6 Fyn Ptprj Nck1 Ptpn2 Laptm5 Ada Ubr2 Taok3 Fcer1g Dgkz Cd81 Ccr7 Kcnn4 Pdcd1 Dusp3 Ctla4 Ptpn11
Pvrig Ubash3a Cd28 Rab29 Lgals3 Cyld Lag3

GO term: regulation of T cell receptor signaling pathway
Any process that modulates the frequency, rate or extent of signaling pathways initiated by the cross-linking of an antigen receptor on a T cell.
Identifier: GO:0050856
Synonyms: regulation of T lymphocyte receptor signaling pathway; regulation of T lymphocyte receptor signalling pathway; regulation of T-cell receptor signaling pathway; regulation of T-cell receptor signalling pathway; regulation of T-lymphocyte receptor signaling pathway; regulation of T-lymphocyte receptor signalling pathway
Parent terms: is a regulation of antigen receptor-mediated signaling pathway
Regulates: regulates T cell receptor signaling pathway
Child terms with annotated genes: negative regulation of T cell receptor signaling pathway (38); positive regulation of T cell receptor signaling pathway (20)
